# ESRRG (estrogen related receptor gamma)

Organism: Homo sapiens
Source: ChEA3 tissue library, ovary
Content: genes co-expressed with the factor in samples of this tissue

Co-expressed genes (300):
GGTA1P, NME7, MYO3B, LRRC52, SENP7, FP325317.1, SPAG6, CLEC6A, VPS13B, GDAP2, ABCC13, SHPRH, RBMS3, TESPA1, MTRF1, ABCA13, OR14K1, PNLIP, ANKRD36BP2, GON4L, PDCL2, HDX, CFAP45, KCNH8, TRIM43CP,
TPRG1, FOXP2, MTRFR, OPHN1, PGM5P2, RAB3GAP2, SPEF2, CLUL1, PRSS42P, HIBCH, INHCAP, LRRC4C, GML, FAM133B, ERVW-1, CFAP210, DNAH14, TRIM51HP, SORCS1, ARID4B, FILIP1, ANKRD62, TRHR, IFT172, ATAD2B,
EFCAB8, HTR2A, OR14A16, RSPH10B2, EFCAB6, P2RY12, DNM3, ZMAT4, PRAMEF14, ATXN3, ZNG1A, NBPF14, RCOR3, WDR7, ROBO2, RSPH10B, SLC13A1, ARHGAP15, CFAP47, ST13P5, ZC3H6, NAALADL2, ECT2L, ZBBX, A2ML1,
RALYL, DNTTIP2, PRAMEF34P, ENTPD3, GADL1, MRPL53P1, CCDC171, PAN3, EGF, VWDE, MMP8, UMODL1, DNAAF11, OR5AU1, MTND5P19, TLR3, KCNJ1, C12orf42, SELE, ZNF101, TRIM64, UGGT2, CRTAM, HELB, MALRD1,
SFT2D2, RP11-160C18.2, LYST, ROPN1, TOX, ZIK1P1, RP11-111M22.2, PRR20C, TOR1AIP2, STK31, C8orf34, CTNNA3, EYS, PMP2, ZNF493, DAAM1, FREM1, ARL17B, TRPM1, OR1J2, ZNF233, NEXMIF, NEK4, APOBEC3G, MYO5BP2,
KLHL28, ZNF717, INTS6, RP11-9J18.1, ANKRD30B, NBPF20, CATSPERB, PRAMEF8, TARM1, CEACAM8, ENPP3, PLCH1, SLC66A1LP, ZCCHC7, OR2B6, IGSF10, GSTO2, DNAH9, NUBPL, PPIAL4G, USP17L2, PAPOLG, AOX2P, DSC1, USP33,
RNASE9, IGKV1OR10-1, STK3, CCDC148, RMDN2, RP11-726G1.1, RXFP2, TEKT3, GRIN2B, USP17L7, ZNF273, ATP8B4, ETFBKMT, STK33, ARID2, GRIN3A, PPP1R36, SPAG17, TDRD5, RAPGEF5, FCRL6, AMY1C, TMEM67, CPEB3, BTBD8,
ABHD18, SLITRK2, RP11-124L9.2, ULK4, VWA3B, AK9, ENTPD1, MS4A14, PDS5B, OR1N1, GRID2, CFAP61, WDR72, TAF1, DSG4, PGM2L1, KCNU1, DGKK, LGR5, CENPC, WDR49, LRGUK, ZNF814, GAPT, SOX6,
TRBV5-1, COL21A1, RXRG, ASB15, SPMIP5, TTLL6, FAM81B, PRMT8, ZNG1B, IGHV3-16, ITPRID1, ADCY10, XRN1, EPC1, LILRP2, PRSS3P2, CNOT6L, TRBV29-1, CCN6, ZNG1C, TCF4, MDH1B, RFX3, FAM153B, ANKRD45,
RP11-260N14.1, GTF2A1L, GSDMA, DCX, IRF6, TRAF3IP2, OR52N4, C1orf54, FAR2P1, RRP15, PNLIPRP1, RP11-77H9.1, REXO1L6P, KLHL1, IPCEF1, ZNF26, ZNF705G, RUBCNL, TRAV27, GS1-124K5.10, ANKRD36C, RHEX, STPG2, WIF1, CCDC150,
RP4-801G22.3, CATSPERT, TRAV12-2, CNTN5, INTU, ANKRD36, CNTN3, C14orf39, CWF19L2, MAEL, AKR1B15, BMS1P17, RASGRP3, CD96, COL24A1, ZNF81, ZNF547, DNAH7, CLMN, LCLAT1, ZNF678, AGBL4, PRR20A, PRR20B, PRR20D,
PRR20E, OPALIN, RP11-51L5.5, SMG1P3, TRDMT1, RP11-340M11.1, CREM, PDE4DIP, THADA, NPIPB8, SLC30A8, KMT2E, CYP17A1, CCDC181, AKAP4, CTAGE12P, FMO6P, ZSWIM5P3, HTR1E, MTCYBP32, NRDE2, SLC5A12, BMS1P8, ZNF426, OR7E4P
